GO term: signaling receptor complex adaptor activity
Species: Candida albicans SC5314
Database: Gene Ontology annotations
Description: The binding activity of a molecule that provides a physical support for the assembly of a multiprotein receptor signaling complex.
Identifier: GO:0030159
Synonyms: receptor signaling complex adaptor activity; receptor signaling complex scaffold activity; receptor signaling complex scaffold protein activity; receptor signalling complex adaptor activity; receptor signalling complex scaffold activity
Parent terms: is a signaling adaptor activity
Aspect: molecular function
Evidence codes: IBA biological aspect of ancestor; IGI genetic interaction; ISS sequence or structural similarity

Genes annotated directly (3):
- KIS1 (Kis1p): enables, IGI with SGD:S000000829, SGD:S000003176, SGD:S000002830 PMID:15890650; ISS PMID:15890650
- KIS2 (Kis2p): enables, IGI with SGD:S000000829, SGD:S000003176, SGD:S000002830 PMID:15890650; ISS PMID:15890650
- STE4 (G protein subunit beta): enables, IBA
